Relations of Homo sapiens ALOXE3 in MSigDB transcription factor motif sets, through Pathway Commons

ALOXE3 has its expression controlled by FOXA1; FOXO4; JUN; MAX; MYC.